Organism: Homo sapiens
Source: ChEA3 tissue library, breast
Content: genes co-expressed with the factor in samples of this tissue

Co-expressed genes (300):
ZNF525, ZNF28, ZNF627, ZNF765, ZNF616, ZNF624, RPS6KB1, CTD-2245F17.3, APPBP2, ZNF433, TRPM7, PEX13, RBAK, MCM9, RANBP17, SYTL2, NBPF11, ZNF12, SPPL2A, ZNF564, C2orf15, TUBD1, ZNF845, PHLPP2, TRIM37,
ZNF572, ZNF254, ZNF217, ZNF816, ZBTB11, BRWD1, MED13, FUT9, ZNF75D, TLK2, KICS2, ATAD2B, NCOA3, ZMYM2, RBM12B, EPB41L5, RP3-382I10.7, TOGARAM1, ZFP62, ZNF253, TBC1D30, DPY19L4, MYO5C, PPM1D, ZFP1,
BRIP1, LNX2, INTS2, XIAP, DHX40, HEATR6, PSMD6, SMIM14, ZNF443, MREG, ZNF14, USP37, CSDE1, SIKE1, ZFYVE16, TRIQK, AP4E1, GAN, SPOPL, PLEKHF2, GEN1, ZNF257, USP32, ZNF468, NRAS,
ARHGAP12, ZNF799, THAP9, HENMT1, BAGE2, CAND1, INTS8, CCDC170, ZNF160, ZBTB37, DMXL2, QTRT2, HIPK1, SPICE1, GPHRB, CHD6, TOP2B, ZNF138, RP11-382A20.3, DDX6, GAPVD1, ZNF708, SPTSSB, HECTD1, SIX4,
CCSER1, KDM5B, CDYL2, PEX1, WDR5B, SLC35A1, CMTR2, ZDHHC20, NMD3, SENP6, TBK1, STYX, INPP4B, ZRANB3, SETDB1, SYNJ2BP, CHEK2, ZNF681, DTD2, ATMIN, GRHL2, SEPSECS, TYW5, SYDE2, CEP15,
ZNF250, CLTC, THADA, VSIG10, CTB-167G5.6, ZDHHC23, ZSWIM5, EML1, HMGN1, KRABD5, PPP6R3, ZNF518A, VMP1, ZNF623, B3GALNT1, ZNF778, SLC38A1, PRPF3, DGKE, BCAS2, ZNF841, ZNF619, FAM106DP, SLC9A2, ARID2,
WDR73, ZYG11A, ZNF140, MGA, KLHL28, ZNF714, ZC3H11A, TRMT2B, NRCAM, SOCS4, ZNF587B, KCNMB3, ZNF480, OCLN, ZNF680, SS18L1, RNF139, ZNF675, VPS13B, ZNF701, ZFP30, NBN, TRNT1, ZNF510, RAD51C,
MAP4K3, RNF115, LARGE1, ATP9A, CCDC83, GPHRA, DTWD2, ZFP90, DNAJC22, RP11-478C6.6, SCAI, AP1G1, POLQ, TPTE, ZNF726, ERCC3, SF3B1, COG3, TMEM191C, PTPN3, TTF2, SACK1B, RMDN1, RAB22A, ZNF283,
DOP1B, TATDN1, LRRC1, METTL6, ZNF286A, ZNF124, PARD6B, SMG8, MPHOSPH9, ZNF823, DMRTA1, MON2, BCAS3, ADAMTS19, ZNF594, USP6, PLCB1, AKAP5, CPNE3, PRELID3B, ATF7IP2, TYW2, MTERF1, DTNA, RP11-43F13.1,
ZRANB1, ATR, SH3YL1, SLC35F5, KMT5B, SAMD15, ZNF718, ZNF544, BIRC6, ATG2B, AP4B1, CCDC117, ZNF417, IREB2, ZNF252P, BRCA2, ZNF33B, HACD3, ABAT, USP15, LMBR1, EMP2, BRI3BP, GNA13, ZNF260,
SENP8, THAP6, ZNF772, DPY19L3, NEBL, ZNF84, FAM185A, PPP1R15B, ZNF484, MB21D2, ARSG, RAB21, LDHBP1, ALG10, STRBP, ZBTB35, SYAP1, TPM3P9, FANCD2, KSR2, PRMT6, ZNF234, ZNF606, ZNF808, CASTOR3P,
MSI2, KCTD18, USP46, ZC3H14, TMEM150C, ALG1L1P, DCDC2, TMED8, ZNF329, CCNT2, ZNF91, ZNF669, EIF4B, COIL, ZNF277, ANKRD46, TRIM24, ARPP19, AC136289.1, DCP2, TUBA5P, RALGAPA1, MARVELD3, H3C6, MIER3

Transcription factor: ZNF761 (zinc finger protein 761)
